Gene list: 17676974-TableS4
Species: Mus musculus
Database: Enrichr library GeneSigDB
Study: PMID:17676974
Set type: gene signatures transcribed from tables of published papers
Resource: https://pubmed.ncbi.nlm.nih.gov/22110038/

Genes (364):
Lgalsl, Fam216a, Cfap141, Tmem234, Bltp2, Khdc4, Mau2, Shfl, Aak1, AB041803, AC027184.4, AC130277.1, AC137107.1, AC152164.3, AC154650.3, AC154660.1, AC160982.2, Acad11, Acadsb, Acer2, Adgrl1, Aif1l, Airn, Akap9, Anapc2,
Angel2, Ap2a2, Arap3, Arhgap5, Arhgef28, Arhgef5, Armc1, Asah2, Ash1l, Atad3a, Atm, Atrx, Atxn7, B230219D22Rik, B230354K17Rik, Bbx, BC049807, Bcl2, Bcl2l2, Bmp4, Bptf, Brd2, Btg2, Grcc10, Calm1,
Caprin2, Ccdc47, Ccdc77, Ccnd1, Ccng1, Ccnl2, Ccnt2, Cd2ap, Cd99l2, Cdc42ep3, Cdcp1, Cdk11b, Cdr2l, Ceacam2, Celf1, Cenpe, Cenph, Cep350, Chd4, Chd7, Chil3, Cirsr, Cisd1, Clk4, Cnep1r1,
Cnn3, Col1a2, Comt, Cox5b, Cox7a2, Cox7c, Cramp1, Crim1, Csgalnact1, Csnk2a1, Csnk2b, Cspp1, Cstf3, Ctnnb1, Ctse, Ctsw, Cyp27a1, Dbf4, Dctn1, Ddhd2, Desi2, Dhx40, Dhx9, Diaph2, Dkk3,
Dnajc5, Dsg2, Dusp2, E2f1, Egln3, Ehd3, Eif3c, Eif4ebp2, Eif5, Elovl7, Elp1, Ercc5, Ercc6l, Ergic2, Esf1, Evi2b, Evi5, F13a1, Fah, Fam114a2, Fastkd5, Fbrs, Fbxo33, Fbxw2, Fchsd1,
Fgfr1op2, Fus, Gadd45g, Galnt3, Gata2, Gclc, Gigyf2, Glg1, Glipr1, Glyr1, Zfp991, Gnb4, Gnb5, H3c4, Hbegf, Hcfc1, Hes1, Hmga2, Hmgb1-ps6, Hnrnph3, Hnrnpul2, Hook2, Hoxb5, Igbp1, Igdcc4,
Igf2r, Igkc, Igsf10, Incenp, Ing1, Insig2, Insl3, Ipo7, Irak1, Itsn2, Jade1, Jam2, Jkamp, Kat7, Kdm6a, Kif1b, Kif22, Kif5b, Kifap3, Kmt2c, Kmt5b, Larp4b, Lasp1, Lgals8, Lima1,
Limd1, Lpl, Lrba, Lrpap1, Lsm14b, Magt1, Map3k3, Mapk1, Mapkbp1, Marcks, Med1, Mef2c, Midn, MMU-MIR-24-1, Mir339, Mrpl50, Mrps9, Msl1, Msl2, Mt1, Mt2, Mtf2, Mtfmt, Mthfr, Nab2,
Ncam1, Ndel1, Ndufa7, Ndufaf4, Ndufs5, Nectin3, Nipsnap2, Nop14, Npnt, Nr2c2, Nrip3, Oga, Ogfrl1, Pa2g4, Pabpn1, Pafah1b1, Pbrm1, Pclo, Pcmtd1, Pcsk7, Pdcd6ip, Peg3, Pfn2, Phip, Phxr4,
Pja2, Pkp2, Plagl1, Plekha5, Plod2, Plxnc1, Polb, Polg, Pomp, Ppig, Prdm4, Prkab1, Prpf39, Prr14, Ptdss2, Pnp, Ptpn21, Pttg1, Purb, Rab2b, Ralbp1, Ramp2, Rb1cc1, Rbm6, Rbms1,
Rmnd1, Rnf11, Rock1, RP23-28G13.3, RP23-38E20.5, RP24-188M1.3, RP24-204J8.2, RP24-261H7.4, Rps15, Rps25, Rps26, Rps6ka3, Rps6kb1, Rrp1b, Rufy3, Runx1, Rwdd4a, S100a11, S100a4, S100a6, S100a8, S100a9, Chchd2l2, Scd1, Sdc4,
Serpinh1, Sfpq, Sfrp1, Sfxn2, Slc20a1, Slc22a21, Smc1a, Smc3, Smc6, Smg6, Snap47, Snora24, Snora57, SNORD14, SNORD38, SNOZ39, Snrpg, Snrpn, Snx6, Socs2, Sorl1, Sp1, Sp4, Sptbn1, Srek1,
Srrm1, Ssbp1, Stard4, Stau2, Stk38, Stx17, Sun1, Supt16, Syncrip, Syne1, Synj2bp, Tacc3, Tal1, Tbca, Tcf25, Tdh, Tent2, Tgs1, Thap7, Thoc2, Timp2, Timp3, Tjp2, Tlr4, Tmed9,
Tmem150a, Tmem87a, Tmsb4x, Tnfrsf12a, Tnni3, Topors, Trim41, Trmt10a, Trpm7, Trrap, Tslp, Ttc28, Tyrobp, Uimc1, Ulk1, Unc13b, Utp11, Utrn, Vdr, Wdr13, Wnk1, Wtap, Xdh, Xlr3a, Xpr1,
Xrn2, Yipf4, Ywhab, Zbtb16, Zbtb20, Zbtb7a, Zdhhc9, Zscan26, Zfp52, Zfp148, Zfp24, Zfp292, Zfp318, Zranb1
